# V6R.pppp

Organism: Caenorhabditis elegans
Source: Alliance of Genome Resources curated wild-type expression

post-embryonic cell of pedigree V6R.pppp

Genes expressed here (2):
- egl-5 (Homeobox protein egl-5): (Nematoda Life Stage, in situ reporter) PMID:12791273; (Nematoda Life Stage, immunohistochemistry) PMID:10049576
- lin-42 (PAS domain-containing protein;Period protein homolog lin-42): (Nematoda Life Stage, in situ reporter) PMID:10550049

Identifier: WBbt:0007553
Parent terms: is a post-embryonic cell
